Gene list: PMC10291819-13287 2023 3380 MOESM10 ESM.pdf-13-GLIS1 GLIS1
Species: Homo sapiens
Database: Enrichr library Rummagene transcription factors
Study: PMC10291819
Set type: gene sets mined from supplementary tables of open-access papers
Resource: https://rummagene.com/

Genes (36):
- CCDC85C (coiled-coil domain containing 85C)
- PLEKHN1 (pleckstrin homology domain containing N1)
- CARD9 (caspase recruitment domain family member 9)
- CKS2 (CDC28 protein kinase regulatory subunit 2)
- SLC8A1 (solute carrier family 8 member A1)
- SIM2 (SIM bHLH transcription factor 2)
- ATP2A3 (ATPase sarcoplasmic/endoplasmic reticulum Ca2+ transporting 3)
- CGNL1 (cingulin like 1)
- ATP11A (ATPase phospholipid transporting 11A)
- KRT80 (keratin 80)
- BCO2 (beta-carotene oxygenase 2)
- PRSS3P2 (PRSS3 pseudogene 2)
- CSMD2 (CUB and Sushi multiple domains 2)
- KLHL29 (kelch like family member 29)
- DSG3 (desmoglein 3)
- GSDME (gasdermin E)
- FILIP1 (filamin A interacting protein 1)
- ERBB4 (erb-b2 receptor tyrosine kinase 4)
- CDH18 (cadherin 18)
- RFLNB (refilin B)
- SLC4A11 (solute carrier family 4 member 11)
- RAD18 (RAD18 E3 ubiquitin protein ligase)
- TSPAN15 (tetraspanin 15)
- VEPH1 (ventricular zone expressed PH domain containing 1)
- STARD4 (StAR related lipid transfer domain containing 4)
- TCEAL7 (transcription elongation factor A like 7)
- GCSAM (germinal center associated signaling and motility)
- NOX4 (NADPH oxidase 4)
- PHLDA2 (pleckstrin homology like domain family A member 2)
- PRSS3 (serine protease 3)
- PRSS2 (serine protease 2)
- PRSS1 (serine protease 1)
- RGS5 (regulator of G protein signaling 5)
- EAF2 (ELL associated factor 2)
- FLRT3 (fibronectin leucine rich transmembrane protein 3)
- ARHGEF19 (Rho guanine nucleotide exchange factor 19)
